# thalamic (p2) zona limitans domain

Organism: Mus musculus (genes given as human orthologs)
Source: Harmonizome dataset Allen Brain Atlas Adult Mouse Brain Tissue Gene Expression Profiles
Set type: tissue
Association: gene-tissue associations by differential expression of gene across tissues
Measurement: gene expression by in situ hybridization

High expression (156):
THEMIS, LAMP2, TBC1D14, PCDHA1, LCN8, OXNAD1, PCDH9, IQCK, HYCC2, GJC1, OAS2, PPARD, FHDC1, VSIG8, TIPRL, CRYBB3, HSD17B1, TFCP2L1, GLIPR2, TRDMT1, ADCY10, LIG4, PCDHB3, MYO5A, ABHD12B,
ADGRF5, AKR1C4, BMPER, WFDC5, PTPN7, HTRA4, FRAS1, TLN2, FBXO48, TMEM139, PEAK1, SPTLC2, TNNT1, SYT9, RHOU, ARHGAP6, SOCS6, EVA1B, SH3D19, CRYBG1, TM7SF2, ADARB2, TECTA, FAM161A, MYH13,
FIGN, FRMPD2, EXTL3, SLC35E2B, SERPINB2, FRYL, CCDC60, QRFPR, KHDC4, CDC25C, TP63, SECISBP2L, LRTM2, RPL27, VANGL1, ANKMY1, ADAMTS15, RAB3C, TPGS2, SAMD5, RAB37, XYLT2, HAS2, LEF1, EML3,
GDF11, ZNF143, GABBR2, IL9R, IFI35, ANKLE1, KCNC2, DNAAF19, CNKSR1, CORO2A, USP44, SHD, FLNB, RAMP3, GSS, PLEKHA8, ANKRD22, GDPD5, ERO1B, LSM12, F2R, AMOTL1, GALNT5, IAH1, ZSCAN21,
PTK6, DCSTAMP, SLC25A37, PAXX, ALX4, CAMK1D, GPR12, ENTREP1, HDAC9, MMP20, LANCL3, SENP8, IYD, PLEKHG1, MRPS9, PTPN3, ADAMTS19, AKR1E2, HCRT, FGF16, MEIOB, GBE1, SACK1E, ADARB1, AFAP1,
PTPN4, CDC6, ABHD16B, SLC15A5, CCDC136, CACNB2, IRF6, SCUBE2, DPT, FANCL, MB21D2, ANAPC7, PPP2R5D, GPR82, FAM20C, CAPRIN2, FABP1, TH, SLC25A41, YBEY, ZNF804A, MRPL57, NRL, AGFG1, SQSTM1,
SLC22A15, ATAD5, KLK10, IRAG1, TAB3, CDYL

Low expression (138):
OR10S1 COMMD2 NUFIP1 KRT32 HSD3B1 PLSCR1 PPP1R3B UPK1B DUOXA2 ACSM4 LEP TLR8 OR6B1 MCEMP1 TNFRSF11B GLOD5 TSR3 TMEM181 FOXS1 C2CD4A OR56A4 PKD1L3 SPTB SLC6A14 GBP6
SNX4 RPL12 ZFP82 LRIT1 CFAP65 TMBIM4 GATA4 MKRN2OS C8orf58 LYZL4 ADORA2A RABL3 LEO1 MOB3A CHIA FAM217A CIMAP1C PLA2G2D KLF11 A1CF EXPH5 CLN8 SOX5 DSCAM SEPTIN12
TATDN3 STMND1 SPX SLC25A24 XTBD1 IFNK MMP19 LOC100129520 TMIGD1 PARP9 LAYN LRRC14B GTSF1L GPHB5 MRGPRX2 FBXO5 C11orf65 RAB34 CYP4F2 KDM8 LY6G5C OCSTAMP GRXCR2 KRT40 BOLA1
CD96 FSIP1 PIN1 DTD2 SLC9A9 RSAD2 MORC4 PGR FDXACB1 SPACA9 PGGT1B HYAL4 H3C15 PTPRU C1orf115 ANKEF1 WDR27 TAS2R40 CXCR2 ANKDD1B CD7 RRAS APLF RPA3 DTNA
COX16 RBIS TMEM231 FIGNL1 IGBP1 TTC38 AVPR2 GPX7 OCM PSMD12 WFIKKN1 KDM2B THBD GARIN5A HYKK PRSS38 NUDCD2 SFRP1 RUBCNL CA1 SLC60A2 PLA1A LRRC73 FBXO47 P2RX2
F10 CFAP206 HEATR6 LYSET DET1 FAM90A1 DENND3 TNFSF8 EPB41L1 CCDC73 RYR2 TMEM217 GCNT2
